Organism: Rattus norvegicus
Source: Alliance of Genome Resources disease annotations
Evidence codes: IEA electronic annotation

Associated genes (44):
- Agap1 (ArfGAP with GTPase domain, ankyrin repeat and PH domain 1): implicated via orthology, IEA based on CenG1A (Dme)
- Agap2 (ArfGAP with GTPase domain, ankyrin repeat and PH domain 2): implicated via orthology, IEA based on CenG1A (Dme)
- Agap3 (ArfGAP with GTPase domain, ankyrin repeat and PH domain 3): implicated via orthology, IEA based on CenG1A (Dme)
- Auts2 (activator of transcription and developmental regulator AUTS2): implicated via orthology, IEA based on auts2a (Dre)
- Brpf1 (bromodomain and PHD finger containing, 1): implicated via orthology, IEA based on Brpf1 (Mmu)
- Cc2d1a (coiled-coil and C2 domain containing 1A): implicated via orthology, IEA based on l(2)gd1 (Dme)
- Cc2d1b (coiled-coil and C2 domain containing 1B): implicated via orthology, IEA based on l(2)gd1 (Dme)
- Dot1l (DOT1 like histone lysine methyltransferase): implicated via orthology, IEA based on DOT1L (Hsa), gpp (Dme)
- Dyrk1a (dual specificity tyrosine phosphorylation regulated kinase 1A): implicated via orthology, IEA based on mnb (Dme)
- Dyrk1b (dual specificity tyrosine phosphorylation regulated kinase 1B): implicated via orthology, IEA based on mnb (Dme)
- Ep400 (E1A binding protein p400): implicated via orthology, IEA based on dom (Dme)
- Ezh1 (enhancer of zeste 1 polycomb repressive complex 2 subunit): implicated via orthology, IEA based on E(z) (Dme)
- Ezh2 (enhancer of zeste 2 polycomb repressive complex 2 subunit): implicated via orthology, IEA based on E(z) (Dme)
- Fry (FRY microtubule binding protein): implicated via orthology, IEA based on fry (Dme)
- Fryl (FRY like transcription coactivator): implicated via orthology, IEA based on fry (Dme)
- Gabarap (GABA type A receptor-associated protein): implicated via orthology, IEA based on Atg8a (Dme)
- Gabbr2 (gamma-aminobutyric acid type B receptor subunit 2): implicated via orthology, IEA based on GABBR2 (Hsa)
- Gtpbp2 (GTP binding protein 2): implicated via orthology, IEA based on Gtpbp2 (Dme)
- Kdm5a (lysine demethylase 5A): implicated via orthology, IEA based on Kdm5 (Dme)
- Kdm5b (lysine demethylase 5B): implicated via orthology, IEA based on Kdm5 (Dme)
- Kdm5c (lysine demethylase 5C): implicated via orthology, IEA based on Kdm5 (Dme)
- Kdm5d (lysine demethylase 5D): implicated via orthology, IEA based on Kdm5 (Dme)
- LOC103692755 (polycomb group RING finger protein 2-like): implicated via orthology, IEA based on PCGF2 (Hsa)
- Mrtfa (myocardin related transcription factor A): implicated via orthology, IEA based on Mrtf (Dme)
- Mrtfb (myocardin related transcription factor B): implicated via orthology, IEA based on MRTFB (Hsa), Mrtf (Dme)
- Myocd (myocardin): implicated via orthology, IEA based on Mrtf (Dme)
- Nsun6 (NOP2/Sun RNA methyltransferase 6): implicated via orthology, IEA based on Nsun6 (Dme)
- Ophn1 (oligophrenin 1): implicated via orthology, IEA based on Ophn1 (Mmu)
- Pcgf2 (polycomb group ring finger 2): implicated via orthology, IEA based on PCGF2 (Hsa)
- Pdzd8 (PDZ domain containing 8): implicated via orthology, IEA based on Pdzd8 (Dme)
- Prpf19 (pre-mRNA processing factor 19): implicated via orthology, IEA based on PRPF19 (Hsa), Prp19 (Dme)
- Psmc3 (proteasome 26S subunit, ATPase 3): implicated via orthology, IEA based on Rpt5 (Dme)
- Psmd11 (proteasome 26S subunit, non-ATPase 11): implicated via orthology, IEA based on Rpn6 (Dme)
- Srcap (Snf2-related CREBBP activator protein): implicated via orthology, IEA based on dom (Dme)
- Tmem208 (transmembrane protein 208): implicated via orthology, IEA based on TMEM208 (Hsa), Tmem208 (Dme)
- Trappc4 (trafficking protein particle complex subunit 4): implicated via orthology, IEA based on TRS23 (Sce)
- Trappc6b (trafficking protein particle complex subunit 6B): implicated via orthology, IEA based on trappc6b (Dre)
- U2af2 (U2 small nuclear RNA auxiliary factor 2): implicated via orthology, IEA based on U2af50 (Dme)
- Ube2a (ubiquitin-conjugating enzyme E2A): implicated via orthology, IEA based on Ubc6 (Dme)
- Ube2b (ubiquitin-conjugating enzyme E2B): implicated via orthology, IEA based on Ubc6 (Dme)
- Unc79 (unc-79 subunit of NALCN channel complex): implicated via orthology, IEA based on unc79 (Dme)
- Upf1 (UPF1, RNA helicase and ATPase): implicated via orthology, IEA based on Upf1 (Dme)
- Ykt6 (YKT6 vesicular SNARE protein): implicated via orthology, IEA based on Ykt6 (Dme)
- Zmynd8 (zinc finger, MYND-type containing 8): implicated via orthology, IEA based on Zmynd8 (Dme)

Further genes annotated to more specific terms (87):
- Aff2 (ALF transcription elongation factor 2)
- Anapc7 (anaphase promoting complex subunit 7)
- Ap1s2 (adaptor related protein complex 1 subunit sigma 2)
- Arhgap10 (Rho GTPase activating protein 10)
- Arhgap26 (Rho GTPase activating protein 26)
- Arhgap42 (Rho GTPase activating protein 42)
- Arhgef2 (Rho/Rac guanine nucleotide exchange factor 2)
- Arx (aristaless related homeobox)
- Atp6ap2 (ATPase H+ transporting accessory protein 2)
- Atrx (ATRX, chromatin remodeler)
- Cask (calcium/calmodulin dependent serine protein kinase)
- Clcn4 (Cl-/H+ antiporter 4)
- Cnksr2 (connector enhancer of kinase suppressor of Ras 2)
- Csnk1a1 (casein kinase 1, alpha 1)
- Csnk1d (casein kinase 1, delta)
- Csnk1e (casein kinase 1, epsilon)
- Cul4b (cullin 4B)
- Ddx3x (DEAD-box helicase 3, X-linked)
- Dhcr24 (24-dehydrocholesterol reductase)
- Dhdds (dehydrodolichyl diphosphate synthase subunit)
- Dnmt3a (DNA methyltransferase 3 alpha)
- Eif2s3 (eukaryotic translation initiation factor 2 subunit gamma)
- Eif2s3y (eukaryotic translation initiation factor 2, subunit 3, structural gene Y-linked)
- Fam50a (family with sequence similarity 50, member A)
- Fgd1 (FYVE, RhoGEF and PH domain containing 1)
- Fgd2 (FYVE, RhoGEF and PH domain containing 2)
- Fgd3 (FYVE, RhoGEF and PH domain containing 3)
- Fgd4 (FYVE, RhoGEF and PH domain containing 4)
- Foxp1 (forkhead box P1)
- Glra2 (glycine receptor, alpha 2)
- Gria3 (glutamate ionotropic receptor AMPA type subunit 3)
- Hdac8 (histone deacetylase 8)
- Hnrnph2 (heterogeneous nuclear ribonucleoprotein H2)
- Hs6st2 (heparan sulfate 6-O-sulfotransferase 2)
- Hsd17b10 (hydroxysteroid (17-beta) dehydrogenase 10)
- Huwe1 (HECT, UBA and WWE domain containing E3 ubiquitin protein ligase 1)
- Igbp1 (immunoglobulin binding protein 1)
- Iqsec2 (IQ motif and Sec7 domain ArfGEF 2)
- Kdm7a (lysine demethylase 7A)
- Las1l (LAS1-like, ribosome biogenesis factor)
- Mast1 (microtubule associated serine/threonine kinase 1)
- Mecp2 (methyl CpG binding protein 2)
- Med12 (mediator complex subunit 12)
- Med13l (mediator complex subunit 13L)
- Msl3 (MSL complex subunit 3)
- Mtss1 (MTSS I-BAR domain containing 1)
- Mtss2 (MTSS I-BAR domain containing 2)
- Nkap (NFKB activating protein)
- Nono (non-POU domain containing, octamer-binding)
- Nr2f1 (nuclear receptor subfamily 2, group F, member 1)
- Nrxn1 (neurexin 1)
- Phf2 (PHD finger protein 2)
- Phf6 (PHD finger protein 6)
- Phf8 (PHD finger protein 8)
- Phf8l (PHD finger protein 8 like)
- Pitx2 (paired-like homeodomain 2)
- Pola1 (DNA polymerase alpha 1, catalytic subunit)
- Pqbp1 (polyglutamine binding protein 1)
- Prps1 (phosphoribosyl pyrophosphate synthetase 1)
- Prps1l3 (phosphoribosyl pyrophosphate synthetase 1-like 3)
- Prpsap1 (phosphoribosyl pyrophosphate synthetase-associated protein 1)
- Prpsap2 (phosphoribosyl pyrophosphate synthetase-associated protein 2)
- Rab3gap2 (RAB3 GTPase activating non-catalytic protein subunit 2)
- Rbmx (RNA binding motif protein, X-linked)
- Rbmxl1 (Rbmx like 1)
- Rlim (ring finger protein, LIM domain interacting)
- Rpl10 (ribosomal protein L10)
- Rpl10-ps14 (ribosomal protein L10, pseudogene 14)
- Rpl10l (ribosomal protein L10 like)
- Scaf4 (SR-related CTD-associated factor 4)
- Slc9a6 (solute carrier family 9 member A6)
- Slc9a7 (solute carrier family 9 member A7)
- Sms (spermine synthase)
- Sms-ps2 (spermine synthase, pseudogene 2)
- Smsl1 (spermine synthase like 1)
- Stag2 (STAG2 cohesin complex component)
- Taf1 (TATA-box binding protein associated factor 1)
- Thoc2 (THO complex subunit 2)
- Thoc2l (THO complex subunit 2-like)
- Ube3b (ubiquitin protein ligase E3B)
- Upf3b (UPF3B, regulator of nonsense mediated mRNA decay)
- Usp9x (ubiquitin specific peptidase 9, X-linked)
- Usp9y (ubiquitin specific peptidase 9, Y-linked)
- Wnk3 (WNK lysine deficient protein kinase 3)
- Zc4h2 (zinc finger C4H2-type containing)
- Zdhhc9 (zDHHC palmitoyltransferase 9)
- Zfx (zinc finger protein X-linked)

Disease: syndromic intellectual disability
An intellectual disability that is characterized by the presence of associated medical and behavioral sign and symptoms.
Identifier: DOID:0050888
Parent terms: is a intellectual disability
Child terms with annotated genes: syndromic X-linked intellectual disability (78); Pan-Chung-Bellen syndrome (1); Fliedner-Zweier syndrome (1); desmosterolosis (1); Ferguson-Bonni neurodevelopmental syndrome (1); impaired intellectual development and distinctive facial features with or without cardiac defects (1); neurodevelopmental disorder with midbrain and hindbrain malformations (1); developmental delay and seizures with or without movement abnormalities (1); intellectual developmental disorder with ocular anomalies and distinctive facial features (2); intellectual disability-severe speech delay-mild dysmorphism syndrome (1); Pitt-Hopkins-like syndrome 2 (1); mega-corpus-callosum syndrome with cerebellar hypoplasia and cortical malformations (1); Kaufman oculocerebrofacial syndrome (1); Bosch-Boonstra-Schaaf optic atrophy syndrome (1); Tatton-Brown-Rahman syndrome (1); Martsolf Syndrome (1)
